Organism: Mus musculus
Source: miEAA, NPInter precursor

microRNAs (1):
- mmu-mir-421

microRNA set: NONMMUG001330
